GOBP_CELLULAR_RESPONSE_TO_VASCULAR_ENDOTHELIAL_GROWTH_FACTOR_STIMULUS
Mus musculus, MSigDB 2026.2.Mm, GO biological process

cellular response to vascular endothelial growth factor stimulus

Exact source: GO:0035924

Members (71):
Adamts12 Adamts3 Adgra2 Adgrg1 Akt1 Angpt1 Anxa1 Atp2b4 Cadm4 Ccbe1 Cd63 Dab2ip Dcn Dll1 Dll4 Egr3 Emilin1 Ern1 Fam222a Flt1 Flt4 Foxc1 Gab1 Gas1 Grem1
Hrg Hspa12b Hspb1 Il12a Il12b Itga5 Itgb1 Itgb1bp1 Itgb3 Jcad Kdr Map2k3 Mapk14 Mapkapk2 Myo1c Notch1 Nr2f2 Nr4a1 Nrp1 Nrp2 Nus1 Pdgfra Pdgfrb Pgf Pik3ca
Pik3cb Pik3cd Prkd1 Prkd2 Prox1 Ptp4a3 Ramp2 Rela Robo1 Sema6a Smoc2 Sphk1 Spry2 Tcf4 Tspan32 Vegfa Vegfb Vegfc Vegfd Vtn Xbp1
